Organism: Caenorhabditis elegans
Source: WormEnrichr library Coexpression Predicted GO Biological Process 2018
Set type: genes predicted for the term from their co-expression with genes already linked to it

Genes (199):
hpd-1, lys-1, phb-1, let-754, acs-1, fshr-1, mans-2, haf-4, tsn-1, AC3.5, gas-1, dpy-5, inx-16, cpr-4, haf-9, pmt-1, aat-6, cpr-5, cnnm-2, act-5, itr-1, lon-8, nkb-3, hpo-29, rpsa-1,
T02G5.7, Y7A5A.1, F56F10.1, rpl-6, zipt-2.1, asp-2, K12H4.7, T16G12.1, coq-8, eelo-2, ldp-1, bas-1, hyl-2, catp-7, elo-1, pgm-1, acox-1.5, acl-7, pod-2, strt-10, klf-1, asp-5, sqt-1, ech-5, tpi-1,
slc-36.2, unc-27, drd-1, nspg-6, vha-20, erm-1, gta-1, vha-4, atad-3, cyc-1, pept-1, dpy-13, spl-1, lev-11, kat-1, ndus-8, nhx-2, spg-7, elo-3, mrp-3, C01B10.3, nduf-9, abce-1, C38H2.2, fat-4,
pph-5, ets-4, cept-1, F32H5.1, Y47G6A.19, asp-3, ctsa-1.1, tdo-2, cpz-2, zipt-13, nas-37, tufm-1, zip-3, vha-12, tnt-2, erfa-1, mxl-3, copa-1, gcp-2.1, F35C8.5, dpy-4, asb-2, ZC434.9, ctsa-2, men-1,
vha-6, folt-2, bli-3, pcp-4, C31H5.6, pmt-2, hphd-1, fat-6, csq-1, hpo-8, kcc-1, B0303.11, copb-1, fce-1, sqt-2, C14H10.3, rhr-1, cpr-6, dhcr-24, gly-5, grd-5, lon-3, acox-1.4, mlc-1, ech-7,
gba-4, acdh-1, aat-4, ltah-1.2, adt-2, nuo-5, pgp-3, T25B9.9, abt-4, elo-2, vha-16, sec-23, copg-1, got-1.2, wars-1, sma-5, hsp-60, abhd-3.2, cyp-35A2, K02F3.2, aman-3, srdh-1, R07E3.1, aagr-1, aqp-7,
C18B2.5, haao-1, elo-5, pcp-3, C49C3.9, lipl-5, nhx-8, gcy-12, gsnl-1, C45E5.1, rps-8, ctsa-3.1, dhs-28, mppa-1, bcat-1, sptl-1, smp-2, asg-2, acox-1.2, ahcy-1, apy-1, elo-6, alp-1, aagr-2, gba-1,
trak-1, mrps-15, asp-1, Y16B4A.2, R09F10.1, pcp-1, pcp-2, R102.4, Y41D4A.4, rps-4, W03D8.8, anp-1, tmem-135, dpyd-1, F09E5.3, Y32F6A.4, oatr-1, fars-1, C26B9.5, prdh-1, amt-4, bckd-1B, nstp-2, srf-3

Gene set: fatty acid elongation, saturated fatty acid (GO:0019367)
